MP:0004231 abnormal calcium ion homeostasis
Mus musculus, Enrichr library MGI Mammalian Phenotype 2017

Set type: genes associated with a phenotype

Genes (36):
- Adcy6 (adenylate cyclase 6)
- Aldh1b1 (aldehyde dehydrogenase 1 family, member B1)
- Ank1 (ankyrin 1, erythroid)
- Atp2a2 (ATPase, Ca++ transporting, cardiac muscle, slow twitch 2)
- Atp2b2 (ATPase, Ca++ transporting, plasma membrane 2)
- Cacna1c (calcium channel, voltage-dependent, L type, alpha 1C subunit)
- Cacna1s (calcium channel, voltage-dependent, L type, alpha 1S subunit)
- Cacnb3 (calcium channel, voltage-dependent, beta 3 subunit)
- Calr (calreticulin)
- Catsper1 (cation channel, sperm associated 1)
- Cisd2 (CDGSH iron sulfur domain 2)
- Cpeb3 (cytoplasmic polyadenylation element binding protein 3)
- Cryba1 (crystallin, beta A1)
- Dmpk (dystrophia myotonica-protein kinase)
- Dnm2 (dynamin 2)
- Enpp1 (ectonucleotide pyrophosphatase/phosphodiesterase 1)
- Gdap1 (ganglioside-induced differentiation-associated-protein 1)
- Lrp5 (low density lipoprotein receptor-related protein 5)
- Mrln (myoregulin)
- Nfkb1 (nuclear factor of kappa light polypeptide gene enhancer in B cells 1, p105)
- Plcb3 (phospholipase C, beta 3)
- Plce1 (phospholipase C, epsilon 1)
- Plcl2 (phospholipase C-like 2)
- Ptger4 (prostaglandin E receptor 4 (subtype EP4))
- Pthlh (parathyroid hormone-like peptide)
- Ptk2b (PTK2 protein tyrosine kinase 2 beta)
- Rapgef4 (Rap guanine nucleotide exchange factor (GEF) 4)
- Ryr1 (ryanodine receptor 1, skeletal muscle)
- Slc24a2 (solute carrier family 24 (sodium/potassium/calcium exchanger), member 2)
- Slc26a4 (solute carrier family 26, member 4)
- Slc39a2 (solute carrier family 39 (zinc transporter), member 2)
- Stac3 (SH3 and cysteine rich domain 3)
- Stim1 (stromal interaction molecule 1)
- Tmco1 (transmembrane and coiled-coil domains 1)
- Trpm4 (transient receptor potential cation channel, subfamily M, member 4)
- Trpv5 (transient receptor potential cation channel, subfamily V, member 5)
